Organism: Homo sapiens
Source: ChEA3 tissue library, circulatory
Content: genes co-expressed with the factor in samples of this tissue

Co-expressed genes (300):
MAP3K10 EVI5L USP20 ABCD1 MAPK7 SNPH WDR24 ZBTB45 NCKAP5L B4GALT7 PPP1R37 FLYWCH1 CHPF2 TMEM115 VPS9D1 RFNG PLD3 GIPC1 RAB11FIP5 RNF123 PPP2R5B GPR108 SLC33A2 ZDHHC1 MARK4
AP2A1 TMEM129 PPP6R2 TMCC2 TOLLIP C22orf23 DLG4 NLRX1 HSD17B1 P3H4 FAM234A CERS1 ST3GAL3 SPPL2B SRC ABHD8 PHETA1 ZNF524 MINK1 CC2D1A DAPK3 FAAP100 MAN2B1 INPPL1 KIF1C
NR1H2 ADAMTS13 LOXL2 ARSA ZBTB22 KLHL25 PWWP2B FBXO10 SEMA4G MYPOP ACAP3 CBARP MOGS BAHD1 CRAT IRF2BP1 ZDHHC8 RHBDF1 RGS11 SGSM3 ANO8 SLC9A5 P3H3 TMEM259 INF2
SHARPIN SCNN1D PTDSS2 ZNF446 VPS37D NACC2 ZFP41 TPRN SLC38A10 NEURL4 ZER1 ZNF768 SLC39A13 CEL MED25 MICALL1 OSBPL5 SAXO4 PANX2 PIGZ NECTIN2 GRN ZNF319 TMEM256-PLSCR3 CCDC183
RABGGTA TMEM161A ZNF513 SLC38A12 CAMTA2 GAMT KIAA2013 NLGN2 PLEKHG5 IQCE TBC1D22A SIN3B TRMT2A PGAP6 SPATA20 TMEM184B ZNF653 C11orf68 TAB1 FBXL9P PGLS ZNF775 TRIM3 ZNF687 FASTK
LZTS2 BTBD2 HSD17B1P1 DNASE1L1 NUCB1 LRP10 MED15 DAGLA FAM219A FAM53A EXOC7 P4HB PSKH1 MAP2K2 TUBG2 CLCN7 FKBP8 TMEM63B MIER2 TMEM132A CLSTN1 TEKTIP1 DUSP8P5 HGS TRIP6
SHISA4 B3GALT6 GNA11 CPLANE2 ALG12 ASPDH NAGLU ACADVL SPHK2 ATP13A2 BORCS6 TBKBP1 ZNF629 SLC45A1 TBC1D9B ARRDC1 CLDN15 ESS2 ALOX12 AC004754.3 DPP7 SPRN PLOD3 METTL25B CEP170B
ATP13A1 GAA GLI4 WBP1 FAM171A2 FKRP FBF1 COPE ENGASE ATG9A DGCR2 CARD9 HDAC10 POLL HYAL3 PCSK4 FDXR FHIP2B MMP25 IPO13 GJD3 TMEM240 CLPTM1 MCRIP1 ERBB2
PARS2 ZFTRAF1 TTLL11 TMEM121 RRAS CYSRT1 FOXO3B LRSAM1 MXD4 PCNX3 NACAD FBXW9 KLC2 PLPPR2 PHC1P1 GGN ABCG4 PPP1R9B GPR137 CPTP VPS26B GORASP1 PIP5K1C ZSWIM8 GPS1
PNPLA6 HDAC11 APBB1 ARL8A CD151 MED16 PPP1R12C TRIM62 TEPSIN NKIRAS2 THAP8 MAP7D1 ABCF3 HSF1 PAOX GPSM1 LIMK1 SCAF1 RELL2 FZR1 LEMD2 DNAJC30 NFKBIL1 OGFOD2 CACNB1
TRIM46 CTXN1 LRFN3 COL4A6 NAT14 MIR1199 DNM2 BBC3 UBTD1 ACSF2 SHB PLXNB3 HSD11B1L CHAD TESK1 MBOAT7 ERCC2 LZTR1 ZNF646 ZNF837 AC018755.16 MGAT4B NACC1 AC129492.1 NAT9
PPP6R1 SDF4 RAB5C ZBTB4 RP11-599B13.6 ABCA2 ZNF219 SGSH PHLDA3 URAHP DNAJC4 SLC16A3 ABHD16B RP13-128O4.3 SPATA25 TBC1D10B NYAP1 FAM90A1 ST6GALNAC4 CANT1 RP11-216L13.17 SLC16A8 ATP6AP1 STIM1 ACBD4

Transcription factor: ZBTB7B (zinc finger and BTB domain containing 7B)
